Organism: Homo sapiens
Source: ChEA3 tissue library, osteoblast
Content: genes co-expressed with the factor in samples of this tissue

Co-expressed genes (300):
RABGEF1, RELCH, ZDHHC21, CAPRIN2, TMEM131, MYSM1, UBA5, RPS6KA3, CCNT2, AC063976.7, ATRN, TMEM87A, IARS2, PDCD6IP, EXOG, RIOK3, CDC50A, KIAA0753, TM9SF3, TM9SF2, ELP1, PFN1P6, OTUD3, SLC9A6, ZNF441,
ASAP2, MTPN, CDC16, ZNF12, CALU, TARBP1, MEF2A, DRC2, SS18L1, ZNF433, AC069282.6, DOCK5, FKTN, HS2ST1, BMPR2, GON4L, TMED10, OGA, SLC39A6, ZNF449, MFSD1, TMX3, ZNF287, BTAF1, TGOLN2,
FAM3C, AKAP11, PAFAH1B1, EXOC1, ITFG1, CCDC39, GLT8D1, GOLGA1, CTNNA1, PICALM, HEATR5B, SPCS3, LPGAT1, YTHDC2, MBTPS2, ADAM9, MAP4K5, AFF4, RALGAPB, TMEM87B, LMLN, ZNF682, ZNF18, TMEM181, CLIC4,
CRIPAK, KLC1, RP11-295P9.13, ZNF44, SPOPL, EIF2AK3, RP11-762H8.2, KLRA1P, NKTR, MPP3, SLC25A36, ZNF841, AP1G1, FHIP2A, TTC13, NR2C2, MED23, RNF139, ARFIP1, AP4E1, ITGB5, LPCAT2, FAR1, DMTF1, PPIEL,
BAG5, MFSD8, SON, GGNBP2, RIMKLB, ENTPD4, IBTK, PPP4R1L, MARCHF6, SCARB2, UHRF2, ZFP28, DHX32, GLG1, DCUN1D4, ZDHHC17, NEK7, RGL4, FOXJ3, KLHDC10, UGGT2, ATP6AP2, AC005517.3, IQGAP1, OTUD4,
ADAM10, MTDH, ZBTB11, WDR26, PHAF1, NPIPB4, ELMOD2, IGLV5-52, MAPK1, CMTR2, EPRS1, PP2D1, AMMECR1L, TMEM267, ZNF134, COG3, KIAA0232, PDZK1, PTAR1, EDEM3, FKBP15, SEC61A2, POMT1, MON2, YY2,
OXSR1, CASD1, OR2C3, LMBR1, ZBED5, DSTNP1, TRAPPC10, SGMS2, EBLN2, CRYGS, NOMO1, AGAP9, MICAL3, NOMO2, ZNF418, ATP11B, OSTCP1, RP11-927P21.5, CLOCK, MARCHF7, ESYT1, MRPS31P5, LMBRD2, PDIK1L, LEMD3,
FKBP9, BMS1P4, GPR107, MINDY3, CYP2E1, FNBP4, ATXN7, GIT2, ZNF558, DIPK1A, SLC7A6, CAMSAP2, TLCD4-RWDD3, NDST1, SOS2, AGL, SLC7A5, SLC35B3, ABCB10, VDAC1P8, RP4-756H11.5, UBE3A, RGPD6, NPHP3, ZMYM6,
CMTM4, ZNF596, RP11-521C10.1, LTN1, SEL1L, FBXL17, RNF19A, SKIL, ZNF800, TRPC1, WDR47, CRYZP1, SEC24B, CLTC, SPIN3, RAB6A, CPEB2, CASK, ZNF189, GPCPD1, TBC1D3B, PRP4K, PDPK1, EXOC8, ZNF404,
XBP1P1, BMI1, OCRL, TBC1D3P5, SUN1, DDHD2, ZNF112, MAP9, ARR3, PLGLB1, PRDM10, MSANTD2, PALS1, GMCL1, STT3B, TASOR2, STX2, ZNF224, GALNT7, ELOCP19, PTPN21, TRAPPC11, ZNF518A, ZNF135, KLHL9,
ARPC4-TTLL3, SPTLC2, LINS1, PKD2, RP11-419C5.2, C21orf140, RNF6, TBC1D19, ZNF318, IQSEC1, CCDC47, RP11-434D2.10, EXT2, FBXO28, PGM3, ZNF41, CLCN3, ALG6, SPTAN1, RP11-87N3.6, REV1, STRIP1, RAB14, GFPT1, VKORC1L1,
FNDC3B, CHST15, BRD10, RP4-777O23.3, PRSS53, RP11-632K20.7, FBXO42, ZNF577, ZFP62, SPAG9, BTN2A3P, SMARCAD1, RPS6KC1, DNAJC10, UBR3, AC008746.5, ITGAV, NAV1, NSD3, RP11-488L18.4, NAPEPLD, TOR1B, RBAK, EPDR1, SYPL1

Transcription factor: ZNF700 (zinc finger protein 700)
